Organism: Homo sapiens
Source: DGIdb

Targets (8):
- AXL (AXL receptor tyrosine kinase): inhibitor; GuideToPharmacology
- EGFR (epidermal growth factor receptor): inhibitor; GuideToPharmacology
- IGF1R (insulin like growth factor 1 receptor): inhibitor; GuideToPharmacology
- KDR (kinase insert domain receptor): inhibitor; GuideToPharmacology
- KIT (KIT proto-oncogene, receptor tyrosine kinase): inhibitor; GuideToPharmacology
- MET (MET proto-oncogene, receptor tyrosine kinase): inhibitor; GuideToPharmacology
- MST1R (macrophage stimulating 1 receptor): inhibitor; GuideToPharmacology
- SRC (SRC proto-oncogene, non-receptor tyrosine kinase): inhibitor; GuideToPharmacology

Compound: COMPOUND 19A [PMID: 30503936]
